colonocyte
Homo sapiens, Harmonizome dataset GeneRIF Biological Term Annotations

Set type: biological term
Association: gene-biological term associations from literature-supported statements describing functions of genes
Measurement: association by literature curation

Genes (12):
EGFR, CEACAM6, GHRL, CXCL8, MAPK14, IL1B, CDX2, CDKN1A, HSP90B1, TP53, APC, ERBB4
